Organism: Schizosaccharomyces pombe
Source: Gene Ontology annotations
Aspect: cellular component
Evidence codes: IBA biological aspect of ancestor; ISO sequence orthology; ISS sequence or structural similarity

Genes annotated directly (6):
- lcb1: part of, ISO
- lcb2: part of, IBA
- sac11 (inositol polyphosphate phosphatase): part of, ISO
- sac12 (inositol polyphosphate phosphatase): part of, ISO
- orm1 (ORMDL family protein): part of, IBA
- tsc3: part of, ISS

GO term: serine palmitoyltransferase complex
A protein complex that catalyses the condensation of L-serine with palmitoyl-CoA to form 3-ketosphinganine, the sphingoid base which is the starting point for all sphingolipids. In bacteria the enzyme is a cytoplasmic homodimer, whereas in eukaryotes the enzyme is a multiprotein complex localised to the endoplasmic reticulum. The eukaryotic complex consists of catalytic components (SPTLC1, SPTLC2 and SPTLC3 in humans; LCB1 and LCB2 in S. cerevisiae) and regulatory components, which include activators (SPTSSA/SPTSSB in humans, TSC3 in S. cerevisiae) and negative regulators (ORMDL1/ORMDL2/ORMDL3 in humans, ORM1/2 in S. cerevisiae ).
Identifier: GO:0017059
Parent terms: is a palmitoyltransferase complex
